microRNA set: regulation of peptidase activity
Species: Homo sapiens
Database: miEAA, miRPathDB GO Biological process mature

microRNAs (24):
hsa-miR-145-5p, hsa-miR-625-3p, hsa-miR-126-3p, hsa-miR-138-5p, hsa-miR-429, hsa-miR-200a-3p, hsa-miR-205-5p, hsa-miR-34a-5p, hsa-miR-200c-3p, hsa-miR-34a-3p, hsa-miR-3617-5p, hsa-miR-148a-3p, hsa-miR-200b-3p, hsa-miR-641, hsa-miR-125a-5p, hsa-miR-125b-5p, hsa-miR-133b, hsa-miR-29a-3p, hsa-miR-1181, hsa-miR-494-3p, hsa-miR-135a-5p, hsa-miR-21-5p, hsa-miR-451a, hsa-miR-199a-5p
